regulation of IRE1-mediated unfolded protein response
Gallus gallus, Gene Ontology annotations

Any process that modulates the frequency, rate or extent of the IRE1-mediated unfolded protein response.

Identifier: GO:1903894
Synonyms: regulation of endoplasmic reticulum unfolded protein response; IRE1 signaling; regulation of IRE1 branch of UPR; regulation of UPR signaling by IRE1 stress sensor
Parent terms: is a regulation of endoplasmic reticulum unfolded protein response
Regulates: regulates IRE1-mediated unfolded protein response
Child terms with annotated genes: negative regulation of IRE1-mediated unfolded protein response (3); positive regulation of IRE1-mediated unfolded protein response (1)
Aspect: biological process
Evidence codes: IBA biological aspect of ancestor; IEA electronic annotation

Genes annotated directly (3):
- COPS5 (COP9 signalosome subunit 5): involved in, IEA
- FICD (FIC domain containing): involved in, IBA; IEA
- HSPA5 (heat shock 70kDa protein 5 (glucose-regulated protein, 78kDa)): involved in, IEA

Further genes annotated to more specific terms (3):
UFL1, DDRGK1, AGR2
